Organism: Homo sapiens
Source: miEAA, miRPathDB GO Biological process mature

microRNAs (1):
hsa-miR-21-5p

microRNA set: negative regulation of JUN kinase activity
